Therapeutic Target Database, clinical trial target

Drugs by highest clinical status
Phase 2: CVN424

Function: Orphan receptor with constitutive G(s) signaling activity that activate cyclic AMP. Promotes neurite outgrowth and blocks myelin inhibition in neurons (By similarity). {ECO:0000250}.
Class: G-protein coupled receptor 1 family
Synonyms: Sphingosine 1-phosphate receptor GPR6
Gene: GPR6
Target: G-protein coupled receptor 6 (GPR6)
